Organism: Homo sapiens
Source: Harmonizome dataset COMPARTMENTS Curated Protein Localization Evidence Scores
Set type: cellular component
Association: protein-cellular component associations by integrating evidence from manual literature curation
Measurement: association by literature curation

Genes (13):
- ITGAV (integrin subunit alpha V)
- DPEP1 (dipeptidase 1)
- S100P (S100 calcium binding protein P)
- ITGB3 (integrin subunit beta 3)
- NHERF1 (NHERF family PDZ scaffold protein 1)
- PODXL (podocalyxin like)
- USH2A (usherin)
- CTNNB1 (catenin beta 1)
- EZR (ezrin)
- SCARB1 (scavenger receptor class B member 1)
- MTTP (microsomal triglyceride transfer protein)
- SLC34A2 (solute carrier family 34 member 2)
- PDZK1 (PDZ domain containing 1)

Set: microvillus membrane
The portion of the plasma membrane surrounding a microvillus. (Gene Ontology, GO_0031528)
